# trichorhinophalangeal syndrome type III

Organism: Danio rerio
Source: Alliance of Genome Resources disease annotations
Evidence codes: IEA electronic annotation

A syndrome that is characterized by sparse hair, beaked nose, long upper lip, and severe metacarpophalangeal shortening and has material basis in heterozygous mutation in the TRPS1 gene on chromosome 8q23.

Associated genes (1):
- trps1 (trichorhinophalangeal syndrome I): implicated via orthology, IEA based on TRPS1 (Hsa)

Identifier: DOID:0080376
Synonyms: Sugio-Kajii syndrome; trichorhinophalangeal syndrome type 3; TRPS3
Parent terms: is a autosomal dominant disease; is a hair disease; is a Congenital Foot Deformities; is a Facies; is a Congenital Hand Deformities; is a Trichorhinophalangeal Syndrome
